Organism: Homo sapiens
Source: DGIdb

Targets (8):
- CYP1A2 (cytochrome P450 family 1 subfamily A member 2): DTC
- CYP2C19 (cytochrome P450 family 2 subfamily C member 19): DTC
- CYP2C9 (cytochrome P450 family 2 subfamily C member 9): DTC
- CYP3A4 (cytochrome P450 family 3 subfamily A member 4): DTC
- HCRTR1 (hypocretin receptor 1): inhibitor; GuideToPharmacology
- HCRTR2 (hypocretin receptor 2): inhibitor; GuideToPharmacology
- MAPT (microtubule associated protein tau): DTC
- VDR (vitamin D receptor): DTC

Compound: SB-408124
